Compounds and their targets, DrugCentral
Organism: Bos taurus
Each line gives the genes, then the name.

Cyclooxygenase (PTGS1|PTGS2; pIC50 4.85; enzyme) -> masoprocol
Prostaglandin G/H synthase 1 (PTGS1; pIC50 4.3; enzyme) -> masoprocol
Progesterone receptor (PGR; pKi 7.032; transcription factor) -> medroxyprogesterone
Progesterone receptor (PGR; pKi 8.842; transcription factor) -> megestrol acetate
Cyclooxygenase (PTGS1|PTGS2; pIC50 4.49; enzyme) -> mepacrine
Progesterone receptor (PGR; pKi 4.958; transcription factor) -> mestranol
Carbonic anhydrase 4 (CA4; pKi 7.44; enzyme) -> methazolamide
Dihydrofolate reductase (DHFR; pIC50 8.77; enzyme) -> methotrexate
Progesterone receptor (PGR; pKi 7.481; transcription factor) -> methyltestosterone
D(2) dopamine receptor (DRD2; pKi 7.1; gpcr) -> metoclopramide
Cytochrome P450 11B1 (CYP11B1; pKi 6.24; enzyme) -> metyrapone
Alpha-1A adrenergic receptor (ADRA1A; pKi 7.37; gpcr) -> mianserin
Alpha-2A adrenergic receptor (ADRA2A; pKi 7.77; gpcr) -> mianserin
Cerebral cortex alpha adrenergic receptor (ADRA1A|ADRA2A; pIC50 8.22; gpcr) -> mianserin
Progesterone receptor (PGR; pKi 5.711; transcription factor) -> miconazole
Progesterone receptor (PGR; pKi 9.374; transcription factor) -> mifepristone
Beta-galactosidase (GLB1; pKi 4; enzyme) -> miglitol
Uncharacterized protein (PDE3B; pIC50 6; enzyme) -> milrinone
cGMP-specific 3',5'-cyclic phosphodiesterase (PDE5A; pIC50 5.3; enzyme) -> milrinone
Amine oxidase [flavin-containing] A (MAOA; pKi 4.94; enzyme) -> moclobemide
Mu-type opioid receptor (OPRM1; pKi 9.3; gpcr) -> morphine
Cationic trypsin (P00760; pIC50 7.77; enzyme) -> nafamostat
Mu-type opioid receptor (OPRM1; pIC50 8.3; gpcr) -> naloxone
Progesterone receptor (PGR; pKi 7.65; transcription factor) -> nandrolone
Progesterone receptor (PGR; pKi 7.65; transcription factor) -> nandrolone decanoate
Prostaglandin G/H synthase 1 (PTGS1; pIC50 4.96; enzyme) -> naproxen
Progesterone receptor (PGR; pKi 5.236; transcription factor) -> nelfinavir
Cyclooxygenase (PTGS1|PTGS2; pIC50 6.7; enzyme) -> nepafenac
Potassium channel subfamily K member 2 (Kcnk2; pIC50 5.09; ion channel) -> nifedipine
Beta-2 adrenergic receptor (ADRB2; pKd 5.88; gpcr) -> nifenalol
GABA-A receptor; anion channel (GABRA1|GABRB1|GABRA2|GABRA3|GABRA4|GABRG2; pIC50 7.42; ion channel) -> nitrazepam
Alpha-1A adrenergic receptor (ADRA1A; pKi 6.35; gpcr) -> norepinephrine
Beta-2 adrenergic receptor (ADRB2; pKi 5.22; gpcr) -> norepinephrine
Progesterone receptor (PGR; pKi 8.441; transcription factor) -> norethindrone acetate
Progesterone receptor (PGR; pKi 8.914; transcription factor) -> norethisterone
Type-1 angiotensin II receptor (AGTR1; pIC50 8.09; gpcr) -> olmesartan medoxomil
Beta-2 adrenergic receptor (ADRB2; pKd 5.04; gpcr) -> orciprenaline
Alpha-1A adrenergic receptor (ADRA1A; pKi 7.88; gpcr) -> oxymetazoline
Alpha-2A adrenergic receptor (ADRA2A; pKi 8.82; gpcr) -> oxymetazoline
Phosphodiesterase 1 (PDE1A|PDE1B; pIC50 5.06; enzyme) -> papaverine
